# flavone

Organism: Homo sapiens
Source: Harmonizome dataset GeneRIF Biological Term Annotations
Set type: biological term
Association: gene-biological term associations from literature-supported statements describing functions of genes
Measurement: association by literature curation

The simplest member of the class of flavones that consists of 4H-chromen-4-one bearing a phenyl substituent at position 2. (Chemical Entities of Biological Interest Ontology, CHEBI_42491)

Genes (8):
- ABCB1 (ATP binding cassette subfamily B member 1)
- ABCG2 (ATP binding cassette subfamily G member 2 (JR blood group))
- AR (androgen receptor)
- IL6ST (interleukin 6 cytokine family signal transducer)
- SOCS3 (suppressor of cytokine signaling 3)
- STAT1 (signal transducer and activator of transcription 1)
- STAT3 (signal transducer and activator of transcription 3)
- VEGFA (vascular endothelial growth factor A)
